# calcium ion transmembrane transporter activity

Organism: Sus scrofa
Source: Gene Ontology annotations
Aspect: molecular function
Evidence codes: IBA biological aspect of ancestor; IEA electronic annotation

Enables the transfer of calcium (Ca) ions from one side of a membrane to the other.

Genes annotated directly (1):
- TMEM165 (transmembrane protein 165): enables, IBA

Genes annotated directly: enables, IEA (4):
- ATP2B3 (ATPase plasma membrane Ca2+ transporting 3)
- ATP2B4 (ATPase plasma membrane Ca2+ transporting 4)
- SLC24A5 (solute carrier family 24 member 5)
- TRPM6 (transient receptor potential cation channel subfamily M member 6)

Further genes annotated to more specific terms (113):
- GRIK3 (glutamate ionotropic receptor kainate type subunit 3)
- CACNA2D3 (calcium voltage-gated channel auxiliary subunit alpha2delta 3)
- TRPM3 (transient receptor potential cation channel subfamily M member 3)
- RYR2 (ryanodine receptor 2)
- TRPC4 (transient receptor potential cation channel subfamily C member 4)
- CACNG2 (calcium voltage-gated channel auxiliary subunit gamma 2)
- TSPOAP1 (TSPO associated protein 1)
- TMC1 (transmembrane channel like 1)
- ATP2A3 (ATPase sarcoplasmic/endoplasmic reticulum Ca2+ transporting 3)
- MCOLN2 (mucolipin TRP cation channel 2)
- MCOLN1 (mucolipin TRP cation channel 1)
- TRPV1 (transient receptor potential cation channel subfamily V member 1)
- F1SUY7
- ORAI2 (ORAI calcium release-activated calcium modulator 2)
- DDX23 (DEAD-box helicase 23)
- TRPV5 (transient receptor potential cation channel subfamily V member 5)
- TRPM8 (transient receptor potential cation channel subfamily M member 8)
- CATSPER2 (cation channel sperm associated 2)
- FAIM2 (Fas apoptotic inhibitory molecule 2)
- TMCO1 (transmembrane and coiled-coil domains 1)
- ORAI3 (ORAI calcium release-activated calcium modulator 3)
- CACNA1A (calcium voltage-gated channel subunit alpha1 A)
- TRPV3 (transient receptor potential cation channel subfamily V member 3)
- SLC24A3 (solute carrier family 24 member 3)
- CACNA1H (calcium voltage-gated channel subunit alpha1 H)
- F1STT1
- LETM1 (leucine zipper and EF-hand containing transmembrane protein 1)
- SLC24A4 (solute carrier family 24 member 4)
- GRIN2D (glutamate ionotropic receptor NMDA type subunit 2D)
- A0A8W4FKB8
- PSEN1 (presenilin 1)
- CACNA1G (calcium voltage-gated channel subunit alpha1 G)
- TPCN1 (two pore segment channel 1)
- TRPC7 (transient receptor potential cation channel subfamily C member 7)
- ITPR2 (inositol 1,4,5-trisphosphate receptor type 2)
- ATP2B2 (ATPase plasma membrane Ca2+ transporting 2)
- TPCN2 (two pore segment channel 2)
- CACNA1C (calcium voltage-gated channel subunit alpha1 C)
- STIM2 (stromal interaction molecule 2)
- ATP2A2 (ATPase sarcoplasmic/endoplasmic reticulum Ca2+ transporting 2)
- PANX1 (pannexin 1)
- PKD1 (polycystin 1, transient receptor potential channel interacting)
- P2RX4 (purinergic receptor P2X 4)
- ATP2A1 (ATPase sarcoplasmic/endoplasmic reticulum Ca2+ transporting 1)
- MCU (mitochondrial calcium uniporter)
- TRPC6 (transient receptor potential cation channel subfamily C member 6)
- I3LSU6
- BNIP1 (BCL2 interacting protein 1)
- CACHD1 (cache domain containing 1)
- CACNA1F (calcium voltage-gated channel subunit alpha1 F)
- ORAI1 (ORAI calcium release-activated calcium modulator 1)
- SLC24A1 (solute carrier family 24 member 1)
- CACNG4 (calcium voltage-gated channel auxiliary subunit gamma 4)
- ATP2C1 (ATPase secretory pathway Ca2+ transporting 1)
- TMEM37 (transmembrane protein 37)
- TRPV4 (transient receptor potential cation channel subfamily V member 4)
- RYR1 (ryanodine receptor 1)
- OPRM1 (opioid receptor mu 1)
- TMBIM6 (transmembrane BAX inhibitor motif containing 6)
- TRPM7 (transient receptor potential cation channel subfamily M member 7)
- TRPA1 (transient receptor potential cation channel subfamily A member 1)
- CACNB1 (calcium voltage-gated channel auxiliary subunit beta 1)
- SLC8A2 (solute carrier family 8 member A2)
- MCOLN3 (mucolipin TRP cation channel 3)
- PKD2L1 (polycystin 2 like 1, transient receptor potential cation channel)
- GRIN2B (glutamate ionotropic receptor NMDA type subunit 2B)
- TRPM1 (transient receptor potential cation channel subfamily M member 1)
- CACNA2D4 (calcium voltage-gated channel auxiliary subunit alpha2delta 4)
- ATP2B1 (ATPase plasma membrane Ca2+ transporting 1)
- CACNG1 (calcium voltage-gated channel auxiliary subunit gamma 1)
- CACNA2D1 (calcium voltage-gated channel auxiliary subunit alpha2delta 1)
- GRIN1 (glutamate ionotropic receptor NMDA type subunit 1)
- CACNA1B (calcium voltage-gated channel subunit alpha1 B)
- GRIK2 (glutamate ionotropic receptor kainate type subunit 2)
- TRPM4 (transient receptor potential cation channel subfamily M member 4)
- CACNG5 (calcium voltage-gated channel auxiliary subunit gamma 5)
- TRPC5 (transient receptor potential cation channel subfamily C member 5)
- ITPR3 (inositol 1,4,5-trisphosphate receptor type 3)
- CACNB2 (calcium voltage-gated channel auxiliary subunit beta 2)
- CATSPER3 (cation channel sperm associated 3)
- GRIN3A (glutamate ionotropic receptor NMDA type subunit 3A)
- SLC8A3 (solute carrier family 8 member A3)
- PANX3 (pannexin 3)
- RYR3 (ryanodine receptor 3)
- CACNB4 (calcium voltage-gated channel auxiliary subunit beta 4)
- TMC2 (transmembrane channel like 2)
- TRPM2 (transient receptor potential cation channel subfamily M member 2)
- GRIN3B (glutamate ionotropic receptor NMDA type subunit 3B)
- SEC61A1 (SEC61 translocon subunit alpha 1)
- PKD2L2 (polycystin 2 like 2, transient receptor potential cation channel)
- CACNG3 (calcium voltage-gated channel auxiliary subunit gamma 3)
- SLC8A1 (solute carrier family 8 member A1)
- ATP2C2 (ATPase secretory pathway Ca2+ transporting 2)
- SLC24A2 (solute carrier family 24 member 2)
- CACNA1E (calcium voltage-gated channel subunit alpha1 E)
- CACNB3 (calcium voltage-gated channel auxiliary subunit beta 3)
- GRIN2A (glutamate ionotropic receptor NMDA type subunit 2A)
- CACNA2D2 (calcium voltage-gated channel auxiliary subunit alpha2delta 2)
- ITPR1 (inositol 1,4,5-trisphosphate receptor type 1)
- TRPC1 (transient receptor potential cation channel subfamily C member 1)
- CACNA1D (calcium voltage-gated channel subunit alpha1 D)
- CACNG7 (calcium voltage-gated channel auxiliary subunit gamma 7)
- CALHM1 (calcium homeostasis modulator 1)
- TMBIM1 (transmembrane BAX inhibitor motif containing 1)
- CACNA1S (calcium voltage-gated channel subunit alpha1 S)
- SLC8B1 (solute carrier family 8 member B1)
- TRPC3 (transient receptor potential cation channel subfamily C member 3)
- GHITM (growth hormone inducible transmembrane protein)
- GRINA (glutamate ionotropic receptor NMDA type subunit associated protein 1)
- TMBIM4 (transmembrane BAX inhibitor motif containing 4)
- CATSPER1 (cation channel sperm associated 1)
- CACNG8 (calcium voltage-gated channel auxiliary subunit gamma 8)
- CACNA1I (calcium voltage-gated channel subunit alpha1 I)

Identifier: GO:0015085
Parent terms: is a metal ion transmembrane transporter activity
Child terms with annotated genes: calcium channel activity (103); P-type calcium transporter activity (9); calcium:monoatomic cation antiporter activity (11)
